Escherichia fergusonii ATCC 35469: curated Gene Ontology annotations
Source: UniProt-GOA
Evidence codes: ISS sequence or structural similarity

bacterial microcompartment (cellular component, GO:0031469)
- pduL (Phosphate propanoyltransferase): located in, ISS

NAD binding (molecular function, GO:0051287)
- gapA (Glyceraldehyde-3-phosphate dehydrogenase): enables, ISS

glyceraldehyde-3-phosphate dehydrogenase (NAD+) (phosphorylating) activity (molecular function, GO:0004365)
- gapA: enables, ISS

glycerol kinase activity (molecular function, GO:0004370)
- glpK (Glycerol kinase): enables, ISS

magnesium ion binding (molecular function, GO:0000287)
- cof (HMP-PP phosphatase): enables, ISS

phosphatase activity (molecular function, GO:0016791)
- cof: enables, ISS

protein homodimerization activity (molecular function, GO:0042803)
- hemF (Oxygen-dependent coproporphyrinogen-III oxidase): enables, ISS

glycerol metabolic process (biological process, GO:0006071)
- glpK: involved in, ISS
